vascular hemostatic disease
Homo sapiens, Harmonizome dataset DISEASES Text-mining Gene-Disease Association Evidence Scores

Set type: disease
Association: gene-disease associations from automated text-mining of biomedical literature
Measurement: association by text-mining

Genes (94):
KRIT1, PYM1, SNN, MRI1, F8, CD34, HBA1, UBA52, HBA2, RNF25, FUCA2, ADAM2, PDCD10, CMC1, ARHGAP32, CHRNB1, DERL1, FUCA1, CHRND, CCM2, SMTN, SHC3, F2, ERCC6L, CHRNE,
F3, SERPINC1, SDCBP, CYS1, GJA5, RAP1A, TNFRSF6B, ACOT13, TGFA, VIM, AFP, NHERF1, NECTIN1, SAG, CHRNA1, GJA4, MIB1, STAB2, VWF, VEGFA, CEACAM8, POMC, APOLD1, KAT2B, WIPF2,
SMUG1, HSPA5, REEP5, LORICRIN, FXYD5, ALB, PITX1, PGM1, MSH3, NBPF10, SERPIND1, ACTA1, ARHGEF1, FH, CYB5A, CD68, IRF4, APCS, GRIN2A, HSPG2, TGFBI, FTL, FTH1, PGRMC1, CSN1S1,
PROS1, MKI67, DLL1, CD63, SERPINF2, SELL, ITGA4, SELE, GGT1, THBD, VCAM1, PLG, ITGAM, ICAM1, APPL1, CDH5, MGMT, AIF1, XBP1
